Organism: Homo sapiens
Source: Enrichr library Rare Diseases AutoRIF ARCHS4 Predictions
Set type: genes associated with a disease
Resource: https://amp.pharm.mssm.edu/geneshot/

Genes (200):
TNPO2, NUP205, GPR143, SCRIB, LDB1, RAVER1, SBF1, PPP6R1, REXO1, MED12, DCAF15, NACC1, SSRP1, ITPKB, WNK1, GATAD2A, TRAPPC10, ATN1, MTA1, MMP17, TBC1D16, KMT2D, LMNB1, SUPT6H, TRIM28,
NUP153, EIF4G1, CLUH, DIDO1, PRR12, SNRNP200, VARS1, KMT2B, EEF2, RCC2, BAZ2A, DAG1, SRCAP, CPSF7, MDC1, SF1, NOP9, MAZ, USP19, INTS1, ST3GAL4, MLEC, UBTF, GCN1, SREBF2,
POLR2A, HMG20B, ZNF592, SELENON, BACE2, KHSRP, BAG6, HNRNPL, DVL3, TYR, FUS, CSPG4, CABLES1, TCF3, NUFIP2, ZNF609, RP11-958N24.1, FARP2, PRRC2B, IPO7, SRRM2, DCT, ACIN1, PRKCSH, CAD,
CNOT3, FBXL19, INCENP, FAM53B, SLC4A2, DDX11, MDN1, TEKTIP1, SMARCD1, XPO1, PTPN23, TAF15, POM121C, STRN4, ERF, PTBP1, NCAPD2, SYMPK, DNM2, NSD2, CHD4, MTOR, YBX1, GTF2I, CCAR2,
NSD1, PRPF19, EP400, TTYH3, TRRAP, SLC45A2, NUMA1, HUWE1, MTCL2, MLANA, SMG5, ARID1A, MICAL3, SOX10, PKD1P1, EP300, GLYR1, ARHGAP35, PBX2, WASH5P, KDM5C, KPNB1, CIC, LMNB2, HNRNPA3,
SF3A2, NCOR2, MKI67, KIFC1, CHERP, HTT, INPPL1, ATXN2L, SEC16A, PLOD3, PMEL, PLCG1, PHRF1, MYBBP1A, ANKRD52, SF3A1, WDR81, CDK2, FMN1, HNRNPUL1, OCA2, LARP1, CNOT1, BRD2, PCNX3,
PRRC2A, CABIN1, POLE, ARHGEF11, ILF3, LONP1, UPF1, STRN, SFPQ, MAML1, MED15, PRPF8, BLTP2, SEPTIN9, GANAB, TYRP1, GTF3C1, DOT1L, HDGF, DDX17, TCF20, SCAF1, TFAP2A, SORT1, REPIN1,
POM121, SETD1A, KDM3B, UBR4, NUP210, HNRNPU, RPTOR, EIF3B, RAI1, SKI, TAOK2, CARM1, HNRNPUL2, URB1, SLC24A5, MCM3AP, U2AF2, RNF169, CLCN7, ABL1, HIRA, ZC3H7B, PRKDC, CREBBP, AP3D1

Gene set: Yemenite deaf-blind hypopigmentation syndrome
